central tolerance induction to self antigen
Homo sapiens, Gene Ontology annotations

Tolerance induction in the central lymphoid organs directed at self antigens.

Identifier: GO:0002509
Parent terms: is a central tolerance induction; is a tolerance induction to self antigen
Aspect: biological process
Evidence codes: IBA biological aspect of ancestor; IMP mutant phenotype

Genes annotated directly (1):
- AIRE (autoimmune regulator): involved in, IMP PMID:26084028; IBA
